# MP_DECREASED_STERNEBRA_NUMBER

Organism: Mus musculus
Source: MSigDB 2026.2.Mm, Mammalian Phenotype Ontology

reduced average number of the segments of the primordial sternum of the embryo; these segments fuse to form the body of the adult vertebrate sternum

Members (5):
- Hoxa10 (homeobox A10)
- Hoxb7 (homeobox B7)
- Cbx2 (chromobox 2)
- Ssbp3 (single-stranded DNA binding protein 3)
- Hoxb8 (homeobox B8)

Exact source: MP:0012283
